# BL9460 (ARNTL)

Organism: Homo sapiens
Source: Harmonizome dataset NURSA Protein Complexes
Set type: protein complex
Association: protein-protein complex associations by identification of protein in complex recovered using IP-MS
Measurement: protein complex by immuno-precipitation followed by mass spectrometry

Genes (154):
TBK1, NPAT, ASPM, HSPH1, NVL, SPTAN1, FUBP1, RPS8, EEF1B2, RPLP0, HNRNPM, HNRNPU, PCMTD1, DNAH14, RBBP5, RAB10, CCAR2, PRPF19, PLOD3, EIF2S1, ACTB, LMNA, SF3B2, LARS1, DCD,
ARID5A, GTF3C5, NUCLEOLIN, TPR, AHNAK, TUBB3, HDAC1, EXOSC9, TPX2, HSPA1L, RPL13A, RPS4X, DSP, PCMT1, CARD14, NDRG1, HNRNPK, EXOSC2, POLR1E, MYL6, RUVBL2, HSPA1A, RAB11A, DOCK6, TRIM21,
ZMYND8, SRP9, CLOCK, DDX5, SYNCRIP, ATF7, WDR5, RBBP7, NOLC1, TUBB4B, ILKAP, PARP1, NONO, RBM12, ACTL6A, PCBP2, RAB5A, EEF1A1, TMPO, RUVBL1, HSPB1, XRCC6, API5, RFC4, TUBB,
SMARCE1, CDC5L, EPRS1, PRDX2, NPM1, TP53BP1, SF3B1, RARS1, MDC1, MTREX, POLDIP3, CCT3, TANK, HSPA8, BMAL1, KPNB1, DYNC1H1, KDM1A, HCFC1, DDX3Y, VIM, MKI67, RPSA, LRCH3, FLNA,
GAR1, EEF1G, SFPQ, TUBA1C, MARS1, KARS1, FHL3, RPL11, SF3A1, HSPA4, TOP2B, RPL7, RAB3GAP1, RPS3, SEPTIN9, HSCB, HNRNPH1, ARHGEF2, GATAD2B, TRAF2, SEPTIN7, EXOSC10, MTA2, MAD1L1, MYH9,
NUMA1, HSPA6, DHX15, HSP90AA1, HNRNPD, RPL9, RACGAP1, POLR2E, IARS1, RPA1, ZNF444, PCBP1, CCT2, RFC2, TCP1, GTF2I, ZNF687, HSPA5, PBRM1, CSTA, COG5, GTF3C3, DOCK8, SMARCC1, DOCK7,
C4A, HSP90AB1, PATZ1, TOP2A
